peripheral nervous system (part 2 of 4)
Mus musculus, Alliance of Genome Resources curated wild-type expression

Identifier: EMAPA:16665
Parent terms: part of nervous system
Child terms with annotated genes: spinal component of peripheral nervous system (3936); autonomic nervous system (930); peripheral nerve trunk (66); tail peripheral nervous system (75); enteric nervous system (314); peripheral nervous system ganglion (3883); peripheral nerve (288); femoral nerve (4); spinal ganglion or nerve (3805); somatic nervous system (2); peripheral nerve fiber (7)
Aspect: anatomical structure
Further genes annotated only to more specific terms: 2612

Genes expressed here, continued:
- Dlst: (TS22, RNA in situ) PMID:14681479
- Dlx1: (TS22, RNA in situ) PMID:14681479
- Dlx2: (TS22, RNA in situ) PMID:14681479
- Dlx3: (TS22, RNA in situ) PMID:14681479
- Dlx5: (TS22, RNA in situ) PMID:14681479
- Dlx6: (TS22, RNA in situ) PMID:14681479
- Dmac2l: (TS28, knock-in reporter) PMID:24194600
- Dmap1: (TS28, knock-in reporter) PMID:24194600
- Dmrta2: (TS22, RNA in situ) PMID:14681479
- Dnaja1: (TS28, knock-in reporter) PMID:24194600
- Dnajb12: (TS28, knock-in reporter) PMID:24194600
- Dnajb7: (TS28, knock-in reporter) PMID:24194600
- Dnajb9: (TS22, RNA in situ) PMID:14681479
- Dnajc14: (TS28, knock-in reporter) PMID:24194600
- Dnajc15: (TS28, knock-in reporter) PMID:24194600
- Dnajc16: (TS28, knock-in reporter) PMID:24194600; (TS22, RNA in situ) PMID:14681479
- Dnajc18 (DnaJ heat shock protein family (Hsp40) member C18): (TS28, knock-in reporter) PMID:24194600
- Dnajc7: (TS28, knock-in reporter) PMID:24194600
- Dnajc9: (TS28, knock-in reporter) PMID:24194600
- Dnm2: (TS24, RNA in situ) PMID:23092955; (TS22, RNA in situ) PMID:23092955
- Dnmt3l: (TS22, RNA in situ) PMID:14681479
- Dnttip1: (TS28, knock-in reporter) PMID:24194600
- Dock6: (TS19, immunohistochemistry) PMID:23462102; (TS21, immunohistochemistry) PMID:23462102
- Dohh: (TS24, RNA in situ) PMID:15226823
- Dolpp1 (dolichyl pyrophosphate phosphatase 1): (TS22, RNA in situ) PMID:14681479
- Dpf2: (TS22, RNA in situ) PMID:14681479
- Dpm1: (TS22, RNA in situ) PMID:14681479
- Dpm2: (TS28, knock-in reporter) PMID:24194600
- Dppa1: (TS28, knock-in reporter) PMID:24194600
- Dpysl2: (TS24, immunohistochemistry) PMID:9555025; (TS22, RNA in situ) PMID:14681479
- Dpysl3: (TS22, RNA in situ) PMID:14681479; (TS24, RNA in situ) PMID:15226823
- Dpysl4: (TS22, RNA in situ) PMID:14681479; (TS24, RNA in situ) PMID:15226823
- Drc8: (TS28, knock-in reporter) PMID:24194600
- Drd1: (TS22, RNA in situ) PMID:14681479
- Drd2 (dopamine receptor D2): (TS22, RNA in situ) PMID:14681479
- Drg1: (TS22, RNA in situ) PMID:14681479
- Dscam: (TS23, RNA in situ) PMID:9426258; (TS20, RNA in situ) PMID:11749073; 1 more
- Dse: (TS28, knock-in reporter) PMID:24194600
- Dst: (TS28, knock-in reporter) PMID:24194600
- Dtd1: (TS22, RNA in situ) PMID:14681479
- Dtx1: (TS22, RNA in situ) PMID:14681479
- Dusp1: (TS22, RNA in situ) PMID:14681479
- Dusp10: (TS22, RNA in situ) PMID:14681479
- Dusp14: (TS22, RNA in situ) PMID:14681479
- Dusp15 (dual specificity phosphatase-like 15): (TS28, RNA in situ) PMID:27532821
- Dusp16: (TS22, RNA in situ) PMID:14681479
- Dusp22: (TS22, RNA in situ) PMID:14681479
- Dusp7: (TS22, RNA in situ) PMID:14681479
- Dusp9: (TS22, RNA in situ) PMID:14681479
- E2f3: (TS22, RNA in situ) PMID:14681479
- E2f4: (TS26, RNA in situ) PMID:9376316; (TS19, RNA in situ) PMID:9376316; 1 more
- E2f6 (E2F transcription factor 6): (TS22, RNA in situ) PMID:14681479
- E4f1: (TS22, RNA in situ) PMID:14681479
- Eaf1: (TS28, knock-in reporter) PMID:24194600
- Ebf1: (TS22, RNA in situ) PMID:14681479
- Ech1: (TS22, RNA in situ) PMID:14681479
- Echdc2: (TS22, RNA in situ) PMID:14681479
- Echs1: (TS22, RNA in situ) PMID:14681479
- Ednrb: (TS15, knock-in reporter) PMID:12812796; (TS21, knock-in reporter) PMID:12812796; 3 more
- Eef1akmt2: (TS28, knock-in reporter) PMID:24194600
- Efcab14: (TS28, knock-in reporter) PMID:24194600
- Efna1: (TS22, RNA in situ) PMID:14681479
- Efna2: (TS22, RNA in situ) PMID:14681479
- Efna3: (TS22, RNA in situ) PMID:14681479
- Efna5: (TS22, RNA in situ) PMID:14681479
- Efnb1 (ephrin B1): (TS22, RNA in situ) PMID:14681479
- Ehhadh: (TS22, RNA in situ) PMID:14681479
- Ehmt2: (TS22, RNA in situ) PMID:14681479
- Eif1ad: (TS28, knock-in reporter) PMID:24194600
- Eif1b (eukaryotic translation initiation factor 1B): (TS28, knock-in reporter) PMID:24194600
- Eif4h: (TS28, knock-in reporter) PMID:24194600
- Elavl1: (TS28, knock-in reporter) PMID:24194600
- Elf1: (TS22, RNA in situ) PMID:14681479
- Elf2: (TS22, RNA in situ) PMID:14681479
- Elk1: (TS22, RNA in situ) PMID:14681479
- Elk3: (TS22, RNA in situ) PMID:14681479
- Elmod2: (TS28, knock-in reporter) PMID:24194600
- Elof1: (TS28, knock-in reporter) PMID:24194600
- Elovl5: (TS22, RNA in situ) PMID:14681479
- Elovl6: (TS22, RNA in situ) PMID:14681479
- Emc10: (TS28, knock-in reporter) PMID:24194600
- Emc8 (ER membrane protein complex subunit 8): (TS28, knock-in reporter) PMID:24194600
- Emg1: (TS28, knock-in reporter) PMID:24194600
- Eml1 (echinoderm microtubule associated protein like 1): (TS24, RNA in situ) PMID:15226823
- Eml2: (TS28, knock-in reporter) PMID:24194600
- Emp1 (epithelial membrane protein 1): (TS23, immunohistochemistry) PMID:10521561; (TS17, immunohistochemistry) PMID:10521561; 1 more
- Enc1: (TS22, RNA in situ) PMID:14681479
- Eno1: (TS22, RNA in situ) PMID:14681479; (TS24, RNA in situ) PMID:15226823
- Eno2: (TS22, RNA in situ) PMID:14681479
- Eno3: (TS22, RNA in situ) PMID:14681479
- Enpp5: (TS28, knock-in reporter) PMID:24194600
- Entpd1: (TS22, RNA in situ) PMID:14681479
- Entpd2: (TS22, RNA in situ) PMID:14681479
- Entpd3: (TS22, RNA in situ) PMID:14681479
- Entpd4: (TS22, RNA in situ) PMID:14681479
- Entpd6: (TS22, RNA in situ) PMID:14681479
- Epas1: (TS28, knock-in reporter) PMID:24194600
- Epb41l1: (TS28, knock-in reporter) PMID:24194600
- Epb41l4a: (TS28, knock-in reporter) PMID:24194600
- Epb41l4b: (TS28, knock-in reporter) PMID:24194600
- Epha4: (TS19, immunohistochemistry) PMID:10887087
- Epha5: (TS22, RNA in situ) PMID:14681479
- Epha7: (TS22, RNA in situ) PMID:14681479
- Epha8: (TS22, RNA in situ) PMID:14681479
- Ephb2: (TS16, immunohistochemistry) PMID:8134103; (TS20, immunohistochemistry) PMID:8134103; 1 more
- Ephb6 (Eph receptor B6): (TS22, RNA in situ) PMID:14681479
- Ephx1: (TS22, RNA in situ) PMID:14681479
- Eps15: (TS20, immunohistochemistry) PMID:10906484; (TS22, immunohistochemistry) PMID:10906484
- Eps8l3 (EPS8-like 3): (TS22, RNA in situ) PMID:14681479
- Erbb3: (TS16, RNA in situ) PMID:9342050; (TS20, RNA in situ) PMID:9342050; 5 more
- Erg: (TS22, RNA in situ) PMID:14681479
- Erh: (TS22, RNA in situ) PMID:14681479
- Ermp1: (TS28, knock-in reporter) PMID:24194600
- Esd (esterase D/formylglutathione hydrolase): (TS22, RNA in situ) PMID:14681479
- Esr1: (TS22, RNA in situ) PMID:14681479
- Esrra: (TS28, knock-in reporter) PMID:24194600
- Esyt3: (TS28, knock-in reporter) PMID:24194600
- Etfa: (TS22, RNA in situ) PMID:14681479
- Etfdh (electron transferring flavoprotein, dehydrogenase): (TS22, RNA in situ) PMID:14681479
- Ethe1: (TS28, knock-in reporter) PMID:24194600
- Ets1: (TS22, RNA in situ) PMID:14681479
- Etv6: (TS22, RNA in situ) PMID:14681479
- Eva1c: (TS22, RNA in situ) PMID:14681479
- Exoc8: (TS28, knock-in reporter) PMID:24194600
- Ext2: (TS22, RNA in situ) PMID:14681479
- Extl3 (exostosin-like glycosyltransferase 3): (TS22, RNA in situ) PMID:14681479
- Eya1: (TS20, RNA in situ) PMID:9817915; (TS17, RNA in situ) PMID:9817915; 1 more
- Fabp3: (TS22, RNA in situ) PMID:14681479
- Fads1: (TS22, RNA in situ) PMID:14681479
- Fah (fumarylacetoacetate hydrolase): (TS22, RNA in situ) PMID:14681479
- Fam107a: (TS24, immunohistochemistry) PMID:20298674
- Fam114a2: (TS22, RNA in situ) PMID:14681479
- Fam120b: (TS28, knock-in reporter) PMID:24194600
- Fam135a: (TS20, RNA in situ) PMID:15226823
- Fam13b: (TS28, knock-in reporter) PMID:24194600
- Fam89b: (TS24, RNA in situ) PMID:10512749
- Fars2 (phenylalanine-tRNA synthetase 2, mitochondrial): (TS22, RNA in situ) PMID:14681479
- Farsa: (TS22, RNA in situ) PMID:14681479
- Farsb: (TS22, RNA in situ) PMID:14681479
- Fasn (fatty acid synthase): (TS22, RNA in situ) PMID:14681479
- Fastkd5: (TS28, knock-in reporter) PMID:24194600
- Fbln1: (TS21, RNA in situ) PMID:8850569
- Fbxl16: (TS28, knock-in reporter) PMID:24194600
- Fbxl20: (TS28, knock-in reporter) PMID:24194600
- Fbxl21: (TS28, knock-in reporter) PMID:24194600
- Fbxo11: (TS28, knock-in reporter) PMID:24194600
- Fbxo30: (TS28, knock-in reporter) PMID:24194600
- Fdft1: (TS22, RNA in situ) PMID:14681479
- Fdps: (TS22, RNA in situ) PMID:14681479
- Fdxacb1: (TS28, knock-in reporter) PMID:24194600
- Fgf1: (TS22, RNA in situ) PMID:14681479
- Fgf12: (TS22, RNA in situ) PMID:14681479
- Fgf13: (TS25, RNA in situ) PMID:8790420; (TS27, RNA in situ) PMID:8790420; 2 more
- Fgf14: (TS22, RNA in situ) PMID:14681479
- Fgf18: (TS22, RNA in situ) PMID:14681479
- Fgf5: (TS22, RNA in situ) PMID:14681479
- Fgf7: (TS28, knock-in reporter) PMID:24194600
- Fgf9: (TS28, knock-in reporter) PMID:24194600; (TS22, RNA in situ) PMID:14681479
- Fgfr1: (TS22, RNA in situ) PMID:14681479
- Fgfr2: (TS22, RNA in situ) PMID:14681479
- Fh1: (TS22, RNA in situ) PMID:14681479
- Fhl1: (TS22, RNA in situ) PMID:14681479
- Fitm2: (TS28, knock-in reporter) PMID:24194600
- Fkbp1b: (TS28, knock-in reporter) PMID:24194600
- Fkbp3: (TS22, RNA in situ) PMID:14681479
- Flot1: (TS22, RNA in situ) PMID:14681479
- Flywch1: (TS28, knock-in reporter) PMID:24194600
- Fmnl3: (TS28, knock-in reporter) PMID:24194600
- Fosl2: (TS24, RNA in situ) PMID:7700631; (TS25, RNA in situ) PMID:7700631; 1 more
- Foxb2: (TS22, RNA in situ) PMID:14681479
- Foxc2: (TS22, RNA in situ) PMID:14681479
- Foxd1: (TS22, RNA in situ) PMID:14681479
- Foxd3: (TS15, RNA in situ) PMID:9767163; (TS22, RNA in situ) PMID:14681479
- Foxe3: (TS22, RNA in situ) PMID:14681479
- Foxi1: (TS22, RNA in situ) PMID:14681479
- Foxj2: (TS22, RNA in situ) PMID:14681479
- Foxl1: (TS22, RNA in situ) PMID:14681479
- Foxm1 (forkhead box M1): (TS22, RNA in situ) PMID:14681479
- Foxo1: (TS28, knock-in reporter) PMID:24194600
- Foxo3: (TS28, knock-in reporter) PMID:24194600; (TS22, RNA in situ) PMID:14681479
- Foxp1: (TS28, knock-in reporter) PMID:24194600
- Frat1: (TS27, knock-in reporter) PMID:10534617
- Frat2 (frequently rearranged in advanced T cell lymphomas 2): (TS22, RNA in situ) PMID:14681479
- Frmd4b: (TS28, knock-in reporter) PMID:24194600
- Fstl1: (TS28, knock-in reporter) PMID:24194600
- Fth1: (TS22, RNA in situ) PMID:14681479
- Fubp3: (TS22, RNA in situ) PMID:14681479
- Fuca2: (TS22, RNA in situ) PMID:14681479
- Furin (furin, paired basic amino acid cleaving enzyme): (TS28, knock-in reporter) PMID:24194600
- Fxr2 (FMR1 autosomal homolog 2): (TS28, knock-in reporter) PMID:24194600
- Fyn: (TS22, RNA in situ) PMID:14681479
- Fzd3: (TS22, RNA in situ) PMID:14681479; (TS17, RNA in situ) PMID:16487141; 1 more
- Fzd4: (TS22, RNA in situ) PMID:14681479
- Fzd8: (TS22, RNA in situ) PMID:14681479
- G3bp1: (TS22, RNA in situ) PMID:14681479; (TS24, RNA in situ) PMID:15226823
- Gaa: (TS22, RNA in situ) PMID:14681479; (TS24, RNA in situ) PMID:10233847
- Gabarapl2: (TS28, knock-in reporter) PMID:24194600
- Gabpa (GA repeat binding protein, alpha): (TS22, RNA in situ) PMID:14681479
- Gabrb1: (TS22, RNA in situ) PMID:14681479
- Gabrb2: (TS22, RNA in situ) PMID:14681479
- Gad2: (TS22, RNA in situ) PMID:14681479
- Gadd45g: (TS22, RNA in situ) PMID:14681479
- Gale: (TS22, RNA in situ) PMID:14681479
- Galk1: (TS22, RNA in situ) PMID:14681479
- Galk2 (galactokinase 2): (TS22, RNA in situ) PMID:14681479
- Galnt13: (TS22, RNA in situ) PMID:14681479
- Galnt14: (TS22, RNA in situ) PMID:14681479
- Galnt17: (TS22, RNA in situ) PMID:14681479
- Galnt18: (TS22, RNA in situ) PMID:14681479
- Galnt9: (TS22, RNA in situ) PMID:14681479
- Gan: (TS22, RNA in situ) PMID:14681479
- Ganab: (TS22, RNA in situ) PMID:14681479
- Gap43 (growth associated protein 43): (TS15, RNA in situ) PMID:12106019; (TS15, immunohistochemistry) PMID:12106019
- Gapdh: (TS22, RNA in situ) PMID:14681479
- Gars1 (glycyl-tRNA synthetase 1): (TS22, RNA in situ) PMID:14681479
- Gart: (TS22, RNA in situ) PMID:14681479
- Gas1: (TS22, RNA in situ) PMID:14681479
- Gas5: (TS22, RNA in situ) PMID:14681479
- Gask1b: (TS22, RNA in situ) PMID:18956345; (TS16, RNA in situ) PMID:18956345
- Gata1 (GATA binding protein 1): (TS22, RNA in situ) PMID:14681479
- Gata2: (TS22, RNA in situ) PMID:14681479
- Gata3: (TS22, RNA in situ) PMID:14681479; (TS19, RNA in situ) PMID:7956841; 1 more
- Gba1: (TS22, RNA in situ) PMID:14681479
- Gbgt1: (TS22, RNA in situ) PMID:14681479
- Gcat: (TS22, RNA in situ) PMID:14681479
- Gch1: (TS22, RNA in situ) PMID:14681479
- Gclm: (TS22, RNA in situ) PMID:14681479
- Gcnt1: (TS22, RNA in situ) PMID:14681479
- Gcnt2: (TS22, RNA in situ) PMID:14681479
- Gcsh: (TS22, RNA in situ) PMID:14681479
- Gdf1: (TS22, immunohistochemistry) PMID:2034669
- Gdi2: (TS22, RNA in situ) PMID:14681479
- Gfap (glial fibrillary acidic protein): (TS22, RNA in situ) PMID:14681479
- Gfod2: (TS28, knock-in reporter) PMID:24194600
- Gfpt1: (TS28, knock-in reporter) PMID:24194600
- Ggt6: (TS22, RNA in situ) PMID:14681479
- Ggt7: (TS22, RNA in situ) PMID:14681479
- Ghitm: (TS22, RNA in situ) PMID:14681479
- Ghr: (TS28, knock-in reporter) PMID:24194600
- Ghrh: (TS22, RNA in situ) PMID:14681479
- Ghrl: (TS22, RNA in situ) PMID:14681479
- Ginm1: (TS28, knock-in reporter) PMID:24194600
- Gja1: (TS22, RNA in situ) PMID:14681479
- Gkap1: (TS28, knock-in reporter) PMID:24194600
- Glb1: (TS22, RNA in situ) PMID:14681479
- Glrb (glycine receptor, beta subunit): (TS22, RNA in situ) PMID:14681479
- Glrx2: (TS22, RNA in situ) PMID:14681479
- Gls: (TS22, RNA in situ) PMID:14681479
- Gls2: (TS22, RNA in situ) PMID:14681479
- Glud1 (glutamate dehydrogenase 1): (TS22, RNA in situ) PMID:14681479
- Glul: (TS22, RNA in situ) PMID:14681479
- Gm20186: (TS22, RNA in situ) PMID:14681479
- Gmds: (TS22, RNA in situ) PMID:14681479
- Gmppb: (TS22, RNA in situ) PMID:14681479
- Gmpr: (TS22, RNA in situ) PMID:14681479
- Gmpr2: (TS22, RNA in situ) PMID:14681479
- Gmps (guanine monophosphate synthetase): (TS22, RNA in situ) PMID:14681479
- Gna13: (TS28, knock-in reporter) PMID:24194600
- Gnai2: (TS22, RNA in situ) PMID:14681479; (TS24, RNA in situ) PMID:15226823
- Gnao1: (TS22, RNA in situ) PMID:14681479; (TS28, knock-in reporter) PMID:24194600
- Gnb1: (TS27, knock-in reporter) PMID:20186915
- Gnpat: (TS22, RNA in situ) PMID:14681479
- Golga3: (TS28, knock-in reporter) PMID:24194600
- Golga4: (TS22, RNA in situ) PMID:14681479
- Gosr2: (TS28, knock-in reporter) PMID:24194600
- Got1 (glutamic-oxaloacetic transaminase 1, soluble): (TS22, RNA in situ) PMID:14681479
- Got2: (TS22, RNA in situ) PMID:14681479
- Gpam: (TS22, RNA in situ) PMID:14681479
- Gpd1: (TS22, RNA in situ) PMID:14681479
- Gpd1l: (TS22, RNA in situ) PMID:14681479
- Gpd2: (TS22, RNA in situ) PMID:14681479
- Gpi1: (TS22, RNA in situ) PMID:14681479
- Gpr101: (TS22, RNA in situ) PMID:14681479
- Gpr137b: (TS28, knock-in reporter) PMID:24194600
- Gpr142: (TS26, RNA in situ) PMID:16378626
- Gpr22: (TS28, knock-in reporter) PMID:24194600
- Gpr87: (TS28, knock-in reporter) PMID:24194600
- Gpr88 (G-protein coupled receptor 88): (TS22, RNA in situ) PMID:14681479
- Gpx1: (TS22, RNA in situ) PMID:14681479
- Gpx3: (TS28, knock-in reporter) PMID:24194600; (TS22, RNA in situ) PMID:14681479
- Gpx4: (TS22, RNA in situ) PMID:14681479
- Gpx6: (TS22, RNA in situ) PMID:14681479
- Gpx8: (TS22, RNA in situ) PMID:14681479
- Grik1: (TS28, knock-in reporter) PMID:24194600; (TS22, RNA in situ) PMID:14681479
- Grin1: (TS22, RNA in situ) PMID:14681479
- Grm3: (TS22, RNA in situ) PMID:14681479
- Gsn (gelsolin): (TS22, RNA in situ) PMID:14681479
- Gss: (TS22, RNA in situ) PMID:14681479
- Gsta2 (glutathione S-transferase, alpha 2 (Yc2)): (TS22, RNA in situ) PMID:14681479
- Gsta4: (TS22, RNA in situ) PMID:14681479
- Gstm2 (glutathione S-transferase, mu 2): (TS22, RNA in situ) PMID:14681479
- Gstm5: (TS22, RNA in situ) PMID:14681479
- Gsto1: (TS22, RNA in situ) PMID:14681479
- Gstp1 (glutathione S-transferase, pi 1): (TS22, RNA in situ) PMID:14681479
- Gstp2: (TS22, RNA in situ) PMID:14681479
- Gstt1: (TS22, RNA in situ) PMID:14681479
- Gstz1: (TS22, RNA in situ) PMID:14681479
- Gsx1: (TS22, RNA in situ) PMID:14681479
- Gtf2e1: (TS22, RNA in situ) PMID:14681479
- Gtf2h2: (TS22, RNA in situ) PMID:14681479
- Gtf3c2: (TS22, RNA in situ) PMID:14681479
- Gucy1a1: (TS22, RNA in situ) PMID:14681479
- Gucy1a2 (guanylate cyclase 1, soluble, alpha 2): (TS22, RNA in situ) PMID:14681479
- Guk1: (TS22, RNA in situ) PMID:14681479
- Gyg1: (TS28, knock-in reporter) PMID:24194600; (TS22, RNA in situ) PMID:14681479
- Gys1: (TS22, RNA in situ) PMID:14681479
- H2bc4: (TS22, RNA in situ) PMID:14681479
- Hadha: (TS22, RNA in situ) PMID:14681479
- Hagh: (TS22, RNA in situ) PMID:14681479
- Haghl: (TS22, RNA in situ) PMID:14681479
- Hand1: (TS22, RNA in situ) PMID:14681479; (TS16, RNA in situ) PMID:14516662
- Hap1: (TS22, RNA in situ) PMID:14681479
- Hars1: (TS22, RNA in situ) PMID:14681479
- Hcrt: (TS22, RNA in situ) PMID:14681479
- Hdac10: (TS28, knock-in reporter) PMID:24194600
- Hecw1: (TS22, RNA in situ) PMID:14681479
- Hepacam: (TS22, RNA in situ) PMID:14681479
- Hes3 (hes family bHLH transcription factor 3): (TS22, RNA in situ) PMID:14681479
- Hes6: (TS22, RNA in situ) PMID:14681479
- Hexb: (TS28, knock-in reporter) PMID:24194600
- Heyl: (TS15, RNA in situ) PMID:11044625
- Hgd: (TS22, RNA in situ) PMID:14681479
- Hhipl1: (TS28, knock-in reporter) PMID:24194600
- Hibadh: (TS28, knock-in reporter) PMID:24194600
- Hipk2 (homeodomain interacting protein kinase 2): (TS22, RNA in situ) PMID:14681479
- Hk1: (TS22, RNA in situ) PMID:14681479
- Hk2: (TS22, RNA in situ) PMID:14681479
- Hmbs: (TS28, knock-in reporter) PMID:24194600
- Hmgcll1: (TS22, RNA in situ) PMID:14681479
- Hmgcs1: (TS22, RNA in situ) PMID:14681479
- Hmgcs2: (TS22, RNA in situ) PMID:14681479
- Hmgn1: (TS22, RNA in situ) PMID:14681479
- Hmox2: (TS22, RNA in situ) PMID:14681479
- Hmx3: (TS17, knock-in reporter) PMID:9435283; (TS21, knock-in reporter) PMID:9435283; 1 more
- Hnf1b: (TS22, RNA in situ) PMID:14681479
- Hnf4a: (TS22, RNA in situ) PMID:14681479
- Hnrnpdl: (TS22, RNA in situ) PMID:14681479
- Homer1: (TS22, RNA in situ) PMID:14681479
- Hoxa2: (TS22, RNA in situ) PMID:14681479
- Hoxb4: (TS22, RNA in situ) PMID:14681479
- Hoxc8: (TS22, RNA in situ) PMID:14681479
- Hoxd11: (TS22, RNA in situ) PMID:14681479
- Hoxd4: (TS22, RNA in situ) PMID:14681479
- Hpgds: (TS22, RNA in situ) PMID:14681479
- Hprt1: (TS22, RNA in situ) PMID:14681479
- Hs3st1: (TS22, RNA in situ) PMID:14681479
- Hs3st2: (TS22, RNA in situ) PMID:14681479
- Hs3st6: (TS22, RNA in situ) PMID:14681479
- Hs6st1 (heparan sulfate 6-O-sulfotransferase 1): (TS22, RNA in situ) PMID:14681479
- Hs6st3: (TS22, RNA in situ) PMID:14681479
- Hsd11b1: (TS22, RNA in situ) PMID:14681479
- Hsd17b10: (TS22, RNA in situ) PMID:14681479
- Hsd17b12: (TS22, RNA in situ) PMID:14681479
- Hsd17b7 (hydroxysteroid (17-beta) dehydrogenase 7): (TS22, RNA in situ) PMID:14681479
- Hsd3b1: (TS22, RNA in situ) PMID:14681479
- Hsd3b4: (TS22, RNA in situ) PMID:14681479
- Hsd3b6: (TS22, RNA in situ) PMID:14681479
- Hsd3b8: (TS22, RNA in situ) PMID:14681479
- Hsd3b9: (TS22, RNA in situ) PMID:14681479
- Hsf1: (TS28, knock-in reporter) PMID:24194600
- Hspb2: (TS28, knock-in reporter) PMID:24194600
- Hspb7: (TS22, RNA in situ) PMID:14681479
- Hspb8: (TS22, RNA in situ) PMID:14681479
- Htr1b (5-hydroxytryptamine (serotonin) receptor 1B): (TS28, knock-in reporter) PMID:24194600
- Htr3b: (TS28, knock-in reporter) PMID:24194600
- Htt: (TS22, RNA in situ) PMID:8528205
- Hyal3: (TS22, RNA in situ) PMID:14681479
- Iars1 (isoleucyl-tRNA synthetase 1): (TS22, RNA in situ) PMID:14681479
- Iars2: (TS22, RNA in situ) PMID:14681479
- Icmt: (TS22, RNA in situ) PMID:14681479
- Id2: (TS24, RNA in situ) PMID:15226823
- Ide: (TS22, RNA in situ) PMID:14681479
- Idh1: (TS22, RNA in situ) PMID:14681479; (TS22, RNA in situ) PMID:17626619
- Idh2: (TS22, RNA in situ) PMID:14681479
- Idh3a: (TS22, RNA in situ) PMID:14681479; (TS22, RNA in situ) PMID:17626619
- Idh3b: (TS22, RNA in situ) PMID:14681479
- Idh3g (isocitrate dehydrogenase 3 (NAD+), gamma): (TS22, RNA in situ) PMID:14681479
- Idi1: (TS22, RNA in situ) PMID:14681479
- Ifit1: (TS22, RNA in situ) PMID:14681479
- Ifit3: (TS22, RNA in situ) PMID:14681479
- Ifnar1: (TS22, RNA in situ) PMID:14681479
- Ifngr2: (TS22, RNA in situ) PMID:14681479
- Ift43: (TS28, knock-in reporter) PMID:24194600
- Ift74: (TS28, knock-in reporter) PMID:24194600
- Ift88 (intraflagellar transport 88): (TS28, knock-in reporter) PMID:24194600
- Igf1: (TS22, RNA in situ) PMID:14681479
- Igf2: (TS22, RNA in situ) PMID:14681479
- Igf2bp2: (TS19, immunohistochemistry) PMID:27385015
- Igfbpl1: (TS22, RNA in situ) PMID:14681479
- Igsf11: (TS28, knock-in reporter) PMID:24194600
- Il10rb: (TS22, RNA in situ) PMID:14681479
- Il15: (TS28, knock-in reporter) PMID:24194600
- Il31ra: (TS28, knock-in reporter) PMID:24194600
- Il6st: (TS28, knock-in reporter) PMID:24194600
- Ilk: (TS28, knock-in reporter) PMID:24194600
- Impa1: (TS22, RNA in situ) PMID:14681479
- Impa2: (TS22, RNA in situ) PMID:14681479
- Inmt: (TS22, RNA in situ) PMID:14681479
- Ino80d: (TS28, knock-in reporter) PMID:24194600
- Inpp4a: (TS22, RNA in situ) PMID:14681479
- Inpp5a: (TS22, RNA in situ) PMID:14681479
- Inpp5d: (TS22, RNA in situ) PMID:14681479
- Inpp5e: (TS22, RNA in situ) PMID:14681479
- Inpp5j (inositol polyphosphate 5-phosphatase J): (TS22, RNA in situ) PMID:14681479
- Ints10: (TS28, knock-in reporter) PMID:24194600
- Ints12: (TS28, knock-in reporter) PMID:24194600
- Ip6k1: (TS22, RNA in situ) PMID:14681479
- Ip6k2: (TS22, RNA in situ) PMID:14681479
- Ipmk: (TS24, RNA in situ) PMID:15226823
- Ipo8: (TS28, knock-in reporter) PMID:24194600
- Ipp: (TS28, knock-in reporter) PMID:24194600
- Ippk: (TS22, RNA in situ) PMID:14681479
- Ireb2 (iron responsive element binding protein 2): (TS22, RNA in situ) PMID:14681479
- Irx1: (TS22, RNA in situ) PMID:14681479
- Irx3: (TS25, RNA in situ) PMID:9817915; (TS22, RNA in situ) PMID:14681479; 2 more
- Isca1: (TS28, knock-in reporter) PMID:24194600
- Isl1: (TS22, RNA in situ) PMID:14681479
- Islr2: (TS22, RNA in situ) PMID:14681479
- Itch: (TS28, knock-in reporter) PMID:24194600
- Itga2: (TS28, knock-in reporter) PMID:24194600
- Itga3: (TS22, RNA in situ) PMID:14681479
- Itga4: (TS22, RNA in situ) PMID:14681479
- Itga6: (TS20, RNA in situ) PMID:8573717; (TS20, immunohistochemistry) PMID:8573717
- Itgb8: (TS28, knock-in reporter) PMID:24194600
- Itpa: (TS22, RNA in situ) PMID:14681479
- Itpk1: (TS22, RNA in situ) PMID:14681479
- Itsn1: (TS22, RNA in situ) PMID:14681479
- Jag2: (TS28, knock-in reporter) PMID:24194600; (TS25, RNA in situ) PMID:9817915; 2 more
- Jam2: (TS22, RNA in situ) PMID:14681479; (TS28, knock-in reporter) PMID:24194600
- Jarid2: (TS22, RNA in situ) PMID:14681479
- Jmjd7: (TS22, RNA in situ) PMID:14681479
- Jtb: (TS28, knock-in reporter) PMID:24194600
- Jun: (TS22, RNA in situ) PMID:14681479
- Junb: (TS28, knock-in reporter) PMID:24194600
- Jund: (TS22, RNA in situ) PMID:14681479
- Jup: (TS28, knock-in reporter) PMID:24194600
- Kars1: (TS22, RNA in situ) PMID:14681479
- Katnb1: (TS28, knock-in reporter) PMID:24194600
- Kcnb1: (TS28, knock-in reporter) PMID:24194600
- Kcnj10: (TS28, knock-in reporter) PMID:24194600
- Kcnj14: (TS28, knock-in reporter) PMID:24194600
- Kcnn1: (TS28, knock-in reporter) PMID:24194600
- Kcnn4: (TS22, RNA in situ) PMID:14681479
- Kctd15: (TS28, knock-in reporter) PMID:24194600
- Kdm1b: (TS22, RNA in situ) PMID:14681479
- Kdm8: (TS28, knock-in reporter) PMID:24194600
- Kif11: (TS22, RNA in situ) PMID:14681479
- Kif1b: (TS28, knock-in reporter) PMID:24194600
- Kif21a: (TS28, knock-in reporter) PMID:24194600
- Kif26b: (TS28, knock-in reporter) PMID:24194600
- Kif3a (kinesin family member 3A): (TS20, RNA in situ) PMID:11331403
- Kif3b: (TS20, RNA in situ) PMID:11331403
- Kif3c: (TS28, knock-in reporter) PMID:24194600; (TS20, RNA in situ) PMID:11331403
- Kif5a: (TS22, RNA in situ) PMID:14681479
- Kif5b: (TS22, RNA in situ) PMID:14681479
- Kifc1: (TS22, RNA in situ) PMID:14681479
- Kifc2: (TS22, RNA in situ) PMID:14681479
- Kifc5b: (TS22, RNA in situ) PMID:14681479
- Kit: (TS22, RNA in situ) PMID:14681479
- Kitl: (TS24, RNA in situ) PMID:15226823; (TS22, RNA in situ) PMID:14681479
- Klf7: (TS28, knock-in reporter) PMID:24194600
- Klhdc2: (TS28, knock-in reporter) PMID:24194600
- Klhdc7a: (TS28, knock-in reporter) PMID:24194600
- Klhl25: (TS28, RNA in situ) PMID:15226823
- Klhl3: (TS28, knock-in reporter) PMID:24194600
- Kmt2b: (TS22, RNA in situ) PMID:14681479
- Kmt2e: (TS22, RNA in situ) PMID:14681479
- Kmt5c: (TS22, RNA in situ) PMID:14681479
- Kpna2: (TS22, RNA in situ) PMID:14681479
- Kpna4: (TS22, RNA in situ) PMID:14681479
- Kyat1: (TS22, RNA in situ) PMID:14681479
- L1cam (L1 cell adhesion molecule): (TS15, RNA in situ) PMID:18565740; (TS22, RNA in situ) PMID:14681479
- L3mbtl1: (TS22, RNA in situ) PMID:14681479
- Lalba (lactalbumin, alpha): (TS22, RNA in situ) PMID:14681479
- Lamc1: (TS22, RNA in situ) PMID:14681479
- Lancl1: (TS22, RNA in situ) PMID:14681479
- Lap3: (TS22, RNA in situ) PMID:14681479
- Lars1: (TS22, RNA in situ) PMID:14681479
- Ldb3: (TS22, RNA in situ) PMID:14681479
- Ldha: (TS22, RNA in situ) PMID:14681479
- Leprotl1: (TS28, knock-in reporter) PMID:24194600
- Lhx2: (TS22, RNA in situ) PMID:14681479
- Lhx3: (TS22, RNA in situ) PMID:14681479
- Lhx4: (TS22, RNA in situ) PMID:14681479
- Lhx5: (TS22, RNA in situ) PMID:14681479
- Lhx9 (LIM homeobox protein 9): (TS22, RNA in situ) PMID:14681479
- Lifr: (TS28, knock-in reporter) PMID:24194600
- Lig1: (TS22, RNA in situ) PMID:14681479
- Limch1: (TS28, knock-in reporter) PMID:24194600
- Lipg: (TS22, RNA in situ) PMID:14681479
- Lix1 (limb and CNS expressed 1): (TS22, RNA in situ) PMID:14681479
- Llgl1: (TS22, RNA in situ) PMID:14681479
- Lmo1: (TS22, RNA in situ) PMID:14681479
- Lmo2: (TS22, RNA in situ) PMID:14681479
- Lmo4: (TS24, RNA in situ) PMID:15226823; (TS22, RNA in situ) PMID:10512198
- Lpar1: (TS28, knock-in reporter) PMID:24194600
- Lpar4: (TS28, knock-in reporter) PMID:24194600
- Lpar6: (TS28, knock-in reporter) PMID:24194600
- Lpcat1: (TS28, knock-in reporter) PMID:24194600
- Lpcat4: (TS22, RNA in situ) PMID:14681479
- Lpgat1: (TS22, RNA in situ) PMID:14681479
- Lpl: (TS22, RNA in situ) PMID:14681479
- Lpp: (TS28, knock-in reporter) PMID:24194600
- Lrp1: (TS28, knock-in reporter) PMID:24194600
- Lrp5: (TS22, RNA in situ) PMID:14681479
- Lrp6: (TS22, RNA in situ) PMID:14681479
- Lrp8: (TS24, RNA in situ) PMID:15226823
- Lrrc3: (TS22, RNA in situ) PMID:14681479
- Lrrc4 (leucine rich repeat containing 4): (TS17, RNA in situ) PMID:18848646
- Lrrc49 (leucine rich repeat containing 49): (TS28, knock-in reporter) PMID:24194600
- Lsamp: (TS22, RNA in situ) PMID:14681479
- Lss: (TS22, RNA in situ) PMID:14681479
- Lta4h: (TS28, knock-in reporter) PMID:24194600; (TS22, RNA in situ) PMID:14681479
- Ltbp3: (TS21, RNA in situ) PMID:7730318; (TS24, RNA in situ) PMID:7730318
